Organism: Homo sapiens
Source: miEAA, miRPathDB GO Biological process mature

microRNAs (9):
hsa-miR-185-5p hsa-miR-25-3p hsa-miR-605-5p hsa-miR-363-3p hsa-miR-300 hsa-miR-4697-3p hsa-miR-4531 hsa-miR-222-3p hsa-miR-223-3p

microRNA set: cellular response to actinomycin D
